Organism: Macaca mulatta
Source: Gene Ontology annotations
Aspect: biological process
Evidence codes: IEA electronic annotation

Genes annotated directly (1):
- PTPRC (protein tyrosine phosphatase receptor type C): involved in, IEA

GO term: negative regulation of cell adhesion involved in substrate-bound cell migration
The disassembly of adhesions at the front and rear of a migrating cell. At the leading edge, adhesion disassembly accompanies the formation of new protrusions; at the cell rear, it promotes tail retraction.
Identifier: GO:0006933
Synonyms: substrate-bound cell migration, cell release from substrate
Parent terms: is a negative regulation of cell adhesion; part of substrate-dependent cell migration
